Organism: Homo sapiens
Source: Enrichr library Rare Diseases AutoRIF ARCHS4 Predictions
Set type: genes associated with a disease
Resource: https://amp.pharm.mssm.edu/geneshot/

Genes (200):
A1CF, A2M, ABCB11, ABCB4, ABCD1, ABCG5, ABCG8, ACOT12, ACOX2, ACSM2A, ACSM2B, ACSM5, ADH1A, ADH1B, ADH4, ADH6, AFM, AGT, AGXT, AGXT2, AKR1C4, ALB, ALDH4A1, AMBP, AMDHD1,
ANG, ANGPTL3, AOX1, APCS, APOA5, APOC1, APOC2, APOC3, APOC4-APOC2, APOF, APOH, ARG1, ARHGEF10L, ARHGEF11, ASGR1, ASGR2, ATRN, BAAT, BCL3, BHMT2, C1RL, C1S, C2, C3, C3P1,
C4A, C4B, C4BPA, C4B_2, C5, C6, C8A, C8B, C9, CERS2, CES1, CFB, CFH, CFHR2, CFHR3, CFHR4, CFHR5, CFI, CP, CPB2, CYP2A6, CYP2C8, CYP2C9, CYP2D6, CYP2E1,
CYP4A11, CYP4A22, CYP4F2, CYP8B1, DPYS, EHHADH, EPHX1, F11, F12, F13B, F2, F5, F7, F9, FCN2, FGA, FGB, FGG, FGL1, FMO3, FMO5, FTCD, FURIN, G6PC1, GAA,
GBP7, GCKR, GJB1, GLUD1, GLYCTK, GRAMD1A, GRINA, GYS2, H6PD, HAO1, HAO2, HGD, HGFAC, HNF4A, HP, HPD, HPN, HPR, HPX, HRG, HSD17B6, INHBC, ITIH1, ITIH2, ITIH3,
ITIH4, KHNYN, KNG1, LPA, LRG1, MAT1A, MBL2, MLXIPL, MOGS, MST1, MST1P2, MTND4P20, NR1H4, NR1I2, NUCB1, OGFR, ORM1, ORM2, OTC, PAH, PC, PCK1, PCK2, PCYT2, PLEKHM2,
PLG, PLGLB2, PON1, POR, PPP6R2, PROC, PRODH2, RBP5, RGN, RP4-608O15.3, RP5-966M1.6, SAA4, SBNO2, SDS, SEC16B, SELENOP, SERPINA1, SERPINA11, SERPINA4, SERPINA5, SERPINA7, SERPINC1, SERPIND1, SERPINF2, SLC22A1,
SLC22A7, SLC25A47, SLC28A1, SLC2A2, SLC38A3, SLC39A14, SLCO1B1, SPSB1, TAOK2, TAT, TDO2, TF, TJP2, TMEM63B, TMPRSS6, TMT1A, TNIP1, UGT1A3, UGT1A4, UGT2B10, UGT2B4, UGT2B7, UROC1, VTN, XXBAC-BPG116M5.17

Gene list: Good syndrome
